# vasodilation

Organism: Homo sapiens
Source: Gene Ontology annotations
Aspect: biological process
Evidence codes: IBA biological aspect of ancestor; IDA direct assay; IEA electronic annotation; IMP mutant phenotype; ISS sequence or structural similarity; NAS non-traceable author statement; TAS traceable author statement

An increase in the internal diameter of blood vessels, especially arterioles or capillaries, due to relaxation of smooth muscle cells that line the vessels, and usually resulting in a decrease in blood pressure.

Genes annotated directly (20):
- ADORA2B (adenosine A2b receptor): involved in, IBA
- AGTR2 (angiotensin II receptor type 2): involved in, IDA PMID:15117835; IDA PMID:17159079; IBA; IEA
- BDKRB2 (bradykinin receptor B2): involved in, IDA PMID:4322742; IDA PMID:6055465; IBA
- CALCA (calcitonin related polypeptide alpha): involved in, IDA PMID:3266556; IEA
- CPS1 (carbamoyl-phosphate synthase 1): involved in, IMP PMID:14718356
- F2RL1 (F2R like trypsin receptor 1): acts upstream of or within positive effect, ISS | involved in, IEA
- GAB1 (GRB2 associated binding protein 1): acts upstream of, TAS (part of response to mechanical stimulus; occurs in umbilical artery endothelial cell) PMID:26706435
- GPER1 (G protein-coupled estrogen receptor 1): acts upstream of positive effect, ISS
- INS (insulin): involved in, NAS PMID:12946932; IDA PMID:14744991
- KCNMA1 (potassium calcium-activated channel subfamily M alpha 1): involved in, IBA
- KLF2 (KLF transcription factor 2): acts upstream of, IMP PMID:21768538
- KNG1 (kininogen 1): involved in, IDA PMID:4322742; IDA PMID:6055465
- MIR138-1 (microRNA 138-1): acts upstream of negative effect, IMP (occurs in microvascular endothelial cell; has input NOS3) PMID:24244340
- NOS1 (nitric oxide synthase 1): involved in, IDA PMID:18048451; IMP PMID:18391107
- NOS3 (nitric oxide synthase 3): involved in, NAS PMID:18048451; NAS PMID:7504210
- PECAM1 (platelet and endothelial cell adhesion molecule 1): acts upstream of, IMP (part of response to mechanical stimulus; occurs in umbilical artery endothelial cell) PMID:26706435
- PTPN11 (protein tyrosine phosphatase non-receptor type 11): acts upstream of, IMP (part of response to mechanical stimulus; occurs in umbilical artery endothelial cell) PMID:26706435
- S100A1 (S100 calcium binding protein A1): involved in, IDA (occurs in microvascular endothelial cell; has input NOS3) PMID:24244340
- SCARB1 (scavenger receptor class B member 1): acts upstream of positive effect, IDA PMID:11792700
- SRC (SRC proto-oncogene, non-receptor tyrosine kinase): acts upstream of, IMP (part of response to mechanical stimulus; occurs in umbilical artery endothelial cell) PMID:26706435

Genes annotated directly: involved in, IEA (15):
DRD1 GJA5 PTGIR PPARD ADORA1 FBN1 ADORA2A TRPA1 KAT2B ADRA2A UCN TNF CASR ITGA1 EDNRB

Further genes annotated to more specific terms (9):
- ADRB1 (adrenoceptor beta 1)
- ADRB2 (adrenoceptor beta 2)
- ADRB3 (adrenoceptor beta 3)
- MIR153-1 (microRNA 153-1)
- MRGPRD (MAS related GPR family member D)
- PRKG1 (protein kinase cGMP-dependent 1)
- RGS2 (regulator of G protein signaling 2)
- SOD1 (superoxide dismutase 1)
- SOD2 (superoxide dismutase 2)

Identifier: GO:0042311
Synonyms: positive regulation of blood vessel size; vasodilatation
Parent terms: is a blood vessel diameter maintenance
Child terms with annotated genes: norepinephrine-epinephrine-mediated vasodilation involved in regulation of systemic arterial blood pressure (3); angiotensin-mediated vasodilation involved in regulation of systemic arterial blood pressure (2); acetylcholine-mediated vasodilation involved in regulation of systemic arterial blood pressure (1); relaxation of vascular associated smooth muscle (5)
